Organism: Mus musculus
Source: miEAA, NPInter mature

microRNAs (3):
mmu-miR-544-3p, mmu-miR-299a-3p, mmu-miR-294-3p

microRNA set: Serinc5
